# hsa-miR-548ap-5p

Organism: Homo sapiens
Source: DIANA-TarBase v9

Targets supported by HITS-CLIP (3):
BIRC6, STAT1, UBE3C
